Organism: Mus musculus
Source: singleCellBase
Tissue: Multiple tissues

Markers, PMID 32949498 (7):
Aqp2, Aqp4, Atp6v1g3, Hsd11b2, Lrp2, Slc12a1, Spp2

Markers, PMID 32949498 (5):
Tfcp2l1, Ca2, Tmeme213, Atp6v0d2, Atp6v1g3

Cell type: Intercalated cells, Multiple tissues
Papers: Generation of a p16 Reporter Mouse and Its Use to Characterize and Target p16 high Cells In Vivo
